# SM2R.aa

Organism: Caenorhabditis elegans
Source: WormBase anatomy annotations

post-embryonic cell of pedigree SM2R.aa

Genes expressed here (1):
- dig-1 (Mesocentin): WBPaper00028377

Identifier: WBbt:0007325
Parent terms: is a post-embryonic cell
